# STAT3 mouse

Organism: Mus musculus
Source: Enrichr library TRRUST Transcription Factors 2019
Set type: curated targets of a transcription factor
Resource: https://www.grnpedia.org/trrust/

Genes (79):
- Ccnd3 (cyclin D3)
- Tgfb1 (transforming growth factor, beta 1)
- Pnp (purine-nucleoside phosphorylase)
- Il6 (interleukin 6)
- Cdkn1b (cyclin dependent kinase inhibitor 1B)
- Twist2 (twist basic helix-loop-helix transcription factor 2)
- Jak3 (Janus kinase 3)
- Rc3h1 (RING CCCH (C3H) domains 1)
- Il23a (interleukin 23, alpha subunit p19)
- Myc (Myc proto-oncogene, bHLH transcription factor)
- Vegfa (vascular endothelial growth factor A)
- Pik3r1 (phosphoinositide-3-kinase regulatory subunit 1)
- Nt5e (5' nucleotidase, ecto)
- Ly6a (lymphocyte antigen 6 family member A)
- Gfi1 (growth factor independent 1 transcription repressor)
- Il10 (interleukin 10)
- Mmp9 (matrix metallopeptidase 9)
- Srebf1 (sterol regulatory element binding transcription factor 1)
- Nos2 (nitric oxide synthase 2, inducible)
- Maf (MAF bZIP transcription factor)
- Cebpd (CCAAT/enhancer binding protein delta)
- Cav1 (caveolin 1, caveolae protein)
- Entpd1 (ectonucleoside triphosphate diphosphohydrolase 1)
- Mmp1a (matrix metallopeptidase 1a (interstitial collagenase))
- Epor (erythropoietin receptor)
- Spi1 (Spi-1 proto-oncogene)
- Nr0b1 (nuclear receptor subfamily 0, group B, member 1)
- Cxcl11 (chemokine (C-X-C motif) ligand 11)
- Reg3g (regenerating islet-derived 3 gamma)
- Col1a1 (collagen, type I, alpha 1)
- Twist1 (twist basic helix-loop-helix transcription factor 1)
- Rela (Rela proto-oncogene, NFKB subunit)
- Vip (vasoactive intestinal polypeptide)
- Il21 (interleukin 21)
- Trh (thyrotropin releasing hormone)
- Ccl20 (C-C motif chemokine ligand 20)
- Socs3 (suppressor of cytokine signaling 3)
- Nostrin (nitric oxide synthase trafficker)
- Phb1 (prohibitin 1)
- Slc9a3 (solute carrier family 9 (sodium/hydrogen exchanger), member 3)
- Pten (phosphatase and tensin homolog)
- Nkx2-5 (NK2 homeobox 5)
- Mmp2 (matrix metallopeptidase 2)
- Batf (basic leucine zipper transcription factor, ATF-like)
- Eed (embryonic ectoderm development)
- Pkd1 (polycystin 1, transient receptor potential channel interacting)
- Hamp (hepcidin antimicrobial peptide)
- Igfbp5 (insulin-like growth factor binding protein 5)
- Egr1 (early growth response 1)
- Il12a (interleukin 12a)
- Hif1a (hypoxia inducible factor 1, alpha subunit)
- Gfap (glial fibrillary acidic protein)
- Trp53 (transformation related protein 53)
- Mdc1 (mediator of DNA damage checkpoint 1)
- Lif (leukemia inhibitory factor)
- Rnls (renalase, FAD-dependent amine oxidase)
- Ccnd2 (cyclin D2)
- S1pr1 (sphingosine-1-phosphate receptor 1)
- Bace1 (beta-site APP cleaving enzyme 1)
- Fos (Fos proto-oncogene, AP-1 transcription factor subunit)
- Stat3 (signal transducer and activator of transcription 3)
- Il17f (interleukin 17F)
- Ccnd1 (cyclin D1)
- Muc1 (mucin 1, transmembrane)
- Bcl2l1 (BCL2-like 1)
- Mir21a (microRNA 21a)
- Akt1 (Akt serine/threonine kinase 1)
- Tcf4 (transcription factor 4)
- Klf4 (Kruppel-like transcription factor 4 (gut))
- Bcl2 (B cell leukemia/lymphoma 2)
- Tnf (tumor necrosis factor)
- Pcsk1 (proprotein convertase subtilisin/kexin type 1)
- Nhlh2 (nescient helix loop helix 2)
- Cdkn2d (cyclin dependent kinase inhibitor 2D)
- Prdm1 (PR domain containing 1, with ZNF domain)
- Sox6 (SRY (sex determining region Y)-box 6)
- Wnt3a (WNT family member 3A)
- Mt1 (metallothionein 1)
- Hgf (hepatocyte growth factor)
